Organism: Homo sapiens
Source: Alliance of Genome Resources disease annotations
Evidence codes: IAGP association of genotype and phenotype

Associated genes (1):
- LRP1 (LDL receptor related protein 1): implicated, IAGP

Further genes annotated to more specific terms (2):
GNPNAT1, MBTPS2

Disease: keratosis pilaris atrophicans
An ichthyosis that is characterized by perifollicular keratosis and inflammation that progresses to atrophy and scarring of the facial skin.
Identifier: DOID:0080751
Synonyms: KPA
Parent terms: is a autosomal recessive disease; is a ichthyosis
Child terms with annotated genes: keratosis follicularis spinulosa decalvans (2)
